Organism: Homo sapiens
Source: Gene Ontology annotations
Aspect: biological process
Evidence codes: IEA electronic annotation; ISS sequence or structural similarity

Genes annotated directly (1):
- THEMIS (thymocyte selection associated): involved in, ISS; IEA

Further genes annotated to more specific terms (4):
AIRE, CCR7, GLI3, SHH

GO term: negative T cell selection
The process of elimination of immature T cells which react strongly with self-antigens.
Identifier: GO:0043383
Synonyms: negative T lymphocyte selection; negative T-cell selection; negative T-lymphocyte selection
Parent terms: is a T cell selection
Child terms with annotated genes: negative thymic T cell selection (4)
